Compound: PD085815
Species: Homo sapiens
Database: Probes & Drugs

Targets (5):
- HDAC1 (histone deacetylase 1): biochemical pActivity 5.2
- HDAC6 (histone deacetylase 6): biochemical pActivity 7.31; cellular pActivity 5.8
- HDAC7 (histone deacetylase 7): biochemical pActivity 4.51
- HDAC8 (histone deacetylase 8): biochemical pActivity 7.1
- HDAC9 (histone deacetylase 9): biochemical pActivity 4.46
